# renal filtration cell differentiation

Organism: Homo sapiens
Source: Harmonizome dataset GO Biological Process Annotations 2025
Set type: biological process
Association: gene-biological process associations from curated gene annotations
Measurement: association by literature curation

The process in which a relatively unspecialized cell acquires specialized structural and/or functional features of a renal filtration cell. Renal filtration cells are specialized cells of the renal system that filter fluids by charge, size or both. Differentiation includes the processes involved in commitment of a cell to a specific fate and its subsequent development to the mature state. (Gene Ontology, GO_0061318)

Genes (6):
BASP1 CD24 KLF15 PROM1 PTPRU WT1

Link: http://amigo.geneontology.org/amigo/term/GO:0061318
